MP_ABNORMAL_WHITE_FAT_CELL_DIFFERENTATION
Mus musculus, MSigDB 2026.2.Mm, Mammalian Phenotype Ontology

abnormal or arrest of differentiation of fat cells with light coloration and few mitochondria; these contain a scant ring of cytoplasm surrounding a single large lipid droplet or vacuole

Exact source: MP:0011169

Members (7):
Arhgef11 Bscl2 Ffar4 Ifrd1 Ifrd2 Insig1 Prdx3
